# cellobiose glucosidase activity

Organism: Aspergillus nidulans FGSC A4
Source: Gene Ontology annotations
Aspect: molecular function
Evidence codes: IEA electronic annotation

Catalysis of the reaction: D-cellobiose + H2O = 2 D-glucose.

Genes annotated directly (2):
- ANIA_10124 (glycoside hydrolase family 1 protein): enables, IEA
- ANIA_10375 (uncharacterized protein): enables, IEA

Identifier: GO:0080079
Synonyms: cellobiose glucohydrolase activity; D-cellobiose glucosidase activity
Parent terms: is a beta-glucosidase activity
